nuclear telomere cap complex
Saccharomyces cerevisiae S288C, Gene Ontology annotations

A complex of DNA and protein located at the end of a linear chromosome in the nucleus that protects and stabilizes a linear chromosome.

Identifier: GO:0000783
Parent terms: is a telomere cap complex; is a nuclear protein-containing complex
Child terms with annotated genes: shelterin complex (3); CST complex (3)
Aspect: cellular component
Evidence codes: IBA biological aspect of ancestor

Genes annotated directly (1):
- CDC13 (telomere-binding protein CDC13): part of, IBA

Further genes annotated to more specific terms (5):
- RIF2 (Rif2p)
- RIF1 (DNA-binding protein RIF1)
- TEN1 (Ten1p)
- RAP1 (DNA-binding transcription factor RAP1)
- STN1 (Stn1p)
